# hypochromic microcytic anemia

Organism: Homo sapiens
Source: Harmonizome dataset HPO Gene-Disease Associations
Set type: phenotype
Association: gene-phenotype associations by mapping disease genes to disease phenotypes
Measurement: association by data aggregation

A microcytic anemia characterized by paler than normal blood cells. (Human Disease Ontology, DOID_0050642)

Genes (8):
ABCB7 ALAS2 ATRX HBA1 HBA2 HBB LCRB TMPRSS6

Link: http://compbio.charite.de/hpoweb/showterm?id=HP:0004840
